Organism: Homo sapiens
Source: Harmonizome dataset GO Biological Process Annotations 2025
Set type: biological process
Association: gene-biological process associations from curated gene annotations
Measurement: association by literature curation

Genes (22):
CD2 CD226 CEBPA CLEC4D CLEC7A CRLF2 HAVCR1 HSPD1 IL16 IL33 IRGM KARS1 LBP NECTIN2 PLPP6 SPACA3 THBS1 TLR4 TLR6 TNIP2 TSLP WNT5A

Set: positive regulation of leukocyte activation
Any process that activates or increases the frequency, rate, or extent of leukocyte activation. (Gene Ontology, GO_0002696)
Link: http://amigo.geneontology.org/amigo/term/GO:0002696
